Organism: Homo sapiens
Source: Enrichr library Rummagene transcription factors
Set type: gene sets mined from supplementary tables of open-access papers
Resource: https://rummagene.com/

Genes (128):
- ABAT (4-aminobutyrate aminotransferase)
- ABCC8 (ATP binding cassette subfamily C member 8)
- ACSM1 (acyl-CoA synthetase medium chain family member 1)
- ACTG2 (actin gamma 2, smooth muscle)
- ADAM12 (ADAM metallopeptidase domain 12)
- ADAM28 (ADAM metallopeptidase domain 28)
- ADAMTS5 (ADAM metallopeptidase with thrombospondin type 1 motif 5)
- ADCY2 (adenylate cyclase 2)
- ADGRG6 (adhesion G protein-coupled receptor G6)
- ADHFE1 (alcohol dehydrogenase iron containing 1)
- ADRA2A (adrenoceptor alpha 2A)
- ADRA2C (adrenoceptor alpha 2C)
- AEBP1 (AE binding protein 1)
- AHR (aryl hydrocarbon receptor)
- AK5 (adenylate kinase 5)
- ALB (albumin)
- ALDH1A3 (aldehyde dehydrogenase 1 family member A3)
- ALOX15B (arachidonate 15-lipoxygenase type B)
- ANKRD35 (ankyrin repeat domain 35)
- ANLN (anillin, actin binding protein)
- APLP1 (amyloid beta precursor like protein 1)
- AQP11 (aquaporin 11)
- AQP5 (aquaporin 5)
- ARID5A (AT-rich interaction domain 5A)
- ASAH1 (N-acylsphingosine amidohydrolase 1)
- ASPH (aspartate beta-hydroxylase)
- ASPHD1 (aspartate beta-hydroxylase domain containing 1)
- ASRGL1 (asparaginase and isoaspartyl peptidase 1)
- ATP2A3 (ATPase sarcoplasmic/endoplasmic reticulum Ca2+ transporting 3)
- ATP6V1C2 (ATPase H+ transporting V1 subunit C2)
- ATP6V1G2 (ATPase H+ transporting V1 subunit G2)
- GINS2 (GINS complex subunit 2)
- GJB1 (gap junction protein beta 1)
- GJB2 (gap junction protein beta 2)
- GLIS3 (GLIS family zinc finger 3)
- GLT8D2 (glycosyltransferase 8 domain containing 2)
- GNG12 (G protein subunit gamma 12)
- GNG4 (G protein subunit gamma 4)
- GPR161 (G protein-coupled receptor 161)
- GPRIN1 (G protein regulated inducer of neurite outgrowth 1)
- GREM2 (gremlin 2, DAN family BMP antagonist)
- GRPR (gastrin releasing peptide receptor)
- GSTA1 (glutathione S-transferase alpha 1)
- GSTA2 (glutathione S-transferase alpha 2)
- GSTA3 (glutathione S-transferase alpha 3)
- GSTA5 (glutathione S-transferase alpha 5)
- GSTP1 (glutathione S-transferase pi 1)
- GSTT1 (glutathione S-transferase theta 1)
- H1-3 (H1.3 linker histone, cluster member)
- H1-5 (H1.5 linker histone, cluster member)
- H2AC4 (H2A clustered histone 4)
- H2AC8 (H2A clustered histone 8)
- H3C13 (H3 clustered histone 13)
- H3C14 (H3 clustered histone 14)
- H3C15 (H3 clustered histone 15)
- H3C2 (H3 clustered histone 2)
- H4C1 (H4 clustered histone 1)
- H4C11 (H4 clustered histone 11)
- H4C12 (H4 clustered histone 12)
- H4C13 (H4 clustered histone 13)
- H4C14 (H4 clustered histone 14)
- H4C15 (H4 clustered histone 15)
- H4C16 (H4 histone 16)
- H4C2 (H4 clustered histone 2)
- H4C3 (H4 clustered histone 3)
- H4C4 (H4 clustered histone 4)
- H4C5 (H4 clustered histone 5)
- H4C6 (H4 clustered histone 6)
- H4C8 (H4 clustered histone 8)
- H4C9 (H4 clustered histone 9)
- HERC6 (HECT and RLD domain containing E3 ubiquitin protein ligase family member 6)
- HGD (homogentisate 1,2-dioxygenase)
- HIF1A (hypoxia inducible factor 1 subunit alpha)
- HMCN1 (hemicentin 1)
- HOXB3 (homeobox B3)
- HOXB9 (homeobox B9)
- HOXD3 (homeobox D3)
- HPX (hemopexin)
- HS6ST2 (heparan sulfate 6-O-sulfotransferase 2)
- HSPA4L (heat shock protein family A (Hsp70) member 4 like)
- HSPB1 (heat shock protein family B (small) member 1)
- HTATIP2 (HIV-1 Tat interactive protein 2)
- HTRA1 (HtrA serine peptidase 1)
- ID4 (inhibitor of DNA binding 4)
- IGFALS (insulin like growth factor binding protein acid labile subunit)
- LARGE2 (LARGE xylosyl- and glucuronyltransferase 2)
- NAAA (N-acylethanolamine acid amidase)
- NHERF1 (NHERF family PDZ scaffold protein 1)
- NOP53 (NOP53 ribosome biogenesis factor)
- SAMD9L (sterile alpha motif domain containing 9 like)
- SCD (stearoyl-CoA desaturase)
- SCRG1 (stimulator of chondrogenesis 1)
- SDCBP2 (syndecan binding protein 2)
- SEMA3E (semaphorin 3E)
- SERPINA6 (serpin family A member 6)
- SERPINF1 (serpin family F member 1)
- SETD6 (SET domain containing 6, protein lysine methyltransferase)
- SEZ6L2 (seizure related 6 homolog like 2)
- SFRP2 (secreted frizzled related protein 2)
- SGCD (sarcoglycan delta)
- SIM2 (SIM bHLH transcription factor 2)
- SIX2 (SIX homeobox 2)
- SLC16A14 (solute carrier family 16 member 14)
- SLC16A6 (solute carrier family 16 member 6)
- SLC1A1 (solute carrier family 1 member 1)
- SLC35F3 (solute carrier family 35 member F3)
- SLC39A6 (solute carrier family 39 member 6)
- SLC40A1 (solute carrier family 40 member 1)
- SLC44A3 (solute carrier family 44 member 3)
- SLC4A4 (solute carrier family 4 member 4)
- SLC6A4 (solute carrier family 6 member 4)
- SMO (smoothened, frizzled class receptor)
- SORBS2 (sorbin and SH3 domain containing 2)
- SORCS2 (sortilin related VPS10 domain containing receptor 2)
- SOWAHA (sosondowah ankyrin repeat domain family member A)
- SOX5 (SRY-box transcription factor 5)
- SPAG5 (sperm associated antigen 5)
- SPARC (secreted protein acidic and cysteine rich)
- SPINK1 (serine peptidase inhibitor Kazal type 1)
- SPON1 (spondin 1)
- SPRED1 (sprouty related EVH1 domain containing 1)
- SRPX (sushi repeat containing protein X-linked)
- SSTR2 (somatostatin receptor 2)
- ST6GAL2 (ST6 beta-galactoside alpha-2,6-sialyltransferase 2)
- STON1 (stonin 1)
- STON1-GTF2A1L (STON1-GTF2A1L readthrough)
- SUSD3 (sushi domain containing 3)
- SYT13 (synaptotagmin 13)

Set: PMC4773428-ncomms10751-s4.xlsx-S Table 3-Supplementary Data 3 497 Common Genes Differentially Expressed In ER Breast Tumors With RUNX1 Mutations In Both TCGA And Ellis Et Al Cohorts FC 1 3 RUNX1
Study: PMC4773428
